Organism: Drosophila melanogaster
Source: TransmiR v3, ChIP-seq

Level 1: binding at a predicted promoter (1):
- dme-mir-10404

Transcription factor: Oga (O-GlcNAcase)
